GO term: negative regulation of cell-cell adhesion
Species: Dictyostelium discoideum
Database: Gene Ontology annotations
Description: Any process that stops, prevents or reduces the rate or extent of cell adhesion to another cell.
Identifier: GO:0022408
Synonyms: down regulation of cell-cell adhesion; down-regulation of cell-cell adhesion; downregulation of cell-cell adhesion
Parent terms: is a negative regulation of cell adhesion; is a regulation of cell-cell adhesion
Regulates: negatively regulates cell-cell adhesion
Aspect: biological process
Evidence codes: IMP mutant phenotype

Genes annotated directly (1):
- frmA (FERM domain-containing protein): acts upstream of or within, IMP PMID:19002378
